DrugBank Drug Targets
Organism: Homo sapiens
Source: Harmonizome
Sets of proteins targeted by drugs by manual literature curation

CYP1A2, PDE3A (Anagrelide; A 1,5-dihydroimidazo[2,1-]quinazoline having an oxo substituent at the 2-position and chloro substituents at the 6- and 7-positions. (Chemical Entities of Biological Interest Ontology, CHEBI_142290))
PLAU (6-[N-(1-Isopropyl-1,2,3,4-Tetrahydro-7-Isoquinolinyl)Carbamyl]-2-Naphthalenecarboxamidine)
MAPK1, MAPK14 (SB220025; Am member of the class of imidazoles carrying piperidin-4-yl, 4-fluophenyl and 2-aminopyrimidin-4-yl substituents at posiitons 1, 4 and 5 respectively. (Chemical Entities of Biological Interest Ontology, CHEBI_82713))
ADA, DCK, DGUOK, POLA1 (Nelarabine)
CHRM1, CHRM2, CHRM3 (Methylscopolamine bromide)
BST1, CYP2E1, LDHA, PARP1, SIRT5 (Nicotinamide; A pyridinecarboxamide that is pyridine in which the hydrogen at position 3 is replaced by a carboxamide group. (Chemical Entities of Biological Interest Ontology, CHEBI_17154))
YARS1 (Tyrosinal)
PTGFR, SLC22A1, SLCO2B1 (Latanoprost; A prostaglandin Falpha that is the isopropyl ester prodrug of latanoprost free acid. Used in the treatment of open-angle glaucoma and ocular hypertension. (Chemical Entities of Biological Interest Ontology, CHEBI_6384))
SRC (RU83876)
CCNA2 (4-(6-CYCLOHEXYLMETHOXY-9H-PURIN-2-YLAMINO)--BENZAMIDE)
PDE3A (Enoximone)
AR, NR3C1, NR3C2 (Fludrocortisone; A mineralocorticoid that has formula C21H29FO5. (Chemical Entities of Biological Interest Ontology, CHEBI_50885))
BACE1 (4-(2-aminoethyl)-2-ethylphenol)
ADRA1A, ADRA2A, ADRA2B (Apraclonidine; An imidazoline compound having a 4-amino-2,6-dichloroanilino group at the 2-position. (Chemical Entities of Biological Interest Ontology, CHEBI_2788))
MYH14 (Mant-Adp)
IGHG1 (5-(PARA-NITROPHENYL PHOSPHONATE)-PENTANOIC ACID)
RPSA (PCK3145)
AURKA (N-[3-(1H-BENZIMIDAZOL-2-YL)-1H-PYRAZOL-4-YL]BENZAMIDE)
DHFR2 (5-Chloryl-2,4,6-Quinazolinetriamine)
ACHE, BCHE (Demecarium)
NR3C1 (Cortisone acetate; A corticosteroid hormone that has formula C23H30O6. (Chemical Entities of Biological Interest Ontology, CHEBI_3897))
CHRNA2 (Metocurine Iodide)
RARG (BMS184394)
SLC22A8, SLCO2B1, SRC (Oxalic Acid; An alpha,omega-dicarboxylic acid that is ethane substituted by carboxyl groups at positions 1 and 2. (Chemical Entities of Biological Interest Ontology, CHEBI_16995))
ABCC4, ABCC5, ADA, PDE10A, PDE4A, PDE5A (Dipyridamole; A pyrimidopyrimidine that is 2,2',2'',2'''-(pyrimido[5,4-d]pyrimidine-2,6-diyldinitrilo)tetraethanol substituted by piperidin-1-yl groups at positions 4 and 8 respectively. A vasodilator agent, it inhibits the formation of blood clots. (Chemical Entities of Biological Interest Ontology, CHEBI_4653))
SRC (2-(4-CARCOXY-5-ISOPROPYLTHIAZOLYL)BENZOPIPERIDINE)
SRC (RU90395)
NOS3 ((3S,5E)-3-propyl-3,4-dihydrothieno[2,3-f][1,4]oxazepin-5(2H)-imine)
CSF2RA, CSF2RB, IL3RA, PRG2, SDC2 (Sargramostim)
PIM1 (3,4-Dihydroxy-1-Methylquinolin-2(1h)-One)
